Organism: Rattus norvegicus
Source: Gene Ontology annotations
Aspect: molecular function
Evidence codes: IBA biological aspect of ancestor; IDA direct assay; IEA electronic annotation; IMP mutant phenotype; IPI physical interaction; ISO sequence orthology; ISS sequence or structural similarity; TAS traceable author statement

Genes annotated directly (14):
- Akap7 (A-kinase anchoring protein 7): enables, TAS PMID:14569017; TAS PMID:15037626; ISO
- Akap4 (A-kinase anchoring protein 4): enables, ISS; IBA; ISO
- Rdx (radixin): enables, IMP (occurs in thyroid follicular cell) PMID:21047789
- Gskip (GSK3B interacting protein): enables, IBA; ISO
- Myrip (myosin VIIA and Rab interacting protein): enables, IDA PMID:17827149; ISO
- Akap17a (A-kinase anchoring protein 17A): enables, IBA; ISO
- Akap12 (A-kinase anchoring protein 12): enables, IEA
- Sphkap (SPHK1 interactor, AKAP domain containing): enables, IBA; ISO
- Gria1 (glutamate ionotropic receptor AMPA type subunit 1): enables, IDA PMID:19942860
- Rps3l1 (ribosomal protein S3 like 1): enables, IEA
- Akap11 (A-kinase anchoring protein 11): enables, IBA
- Akap14 (A-kinase anchoring protein 14): enables, IPI with UniProtKB:P00515, UniProtKB:P31322 PMID:9208934
- Akap6 (A-kinase anchoring protein 6): enables, IDA PMID:10413680; IDA (occurs in heart) PMID:11590243; IEA
- Akap3 (A-kinase anchoring protein 3): enables, IBA; IEA; ISO

Genes annotated directly: enables, ISO (6):
- Palm2akap2 (PALM2 and AKAP2 fusion)
- Ezr (ezrin)
- Dact1 (dishevelled-binding antagonist of beta-catenin 1)
- Akap13 (A-kinase anchoring protein 13)
- Wasf2 (WASP family member 2)
- Rps3 (ribosomal protein S3)

Genes annotated directly: enables, IEA; ISO (8):
Crybg3, Rara, Dact3, Lrrk2, Wasf1, Akap10, Dact2, Akain1

Further genes annotated to more specific terms (25):
- Prrc1 (proline-rich coiled-coil 1)
- Acbd3 (acyl-CoA binding domain containing 3)
- Prkar2a
- Sox9 (SRY-box transcription factor 9)
- Akap8 (A-kinase anchoring protein 8)
- Wasf3 (WASP family member 3)
- Prkaca
- Akap1 (A-kinase anchoring protein 1)
- Gsk3b
- Akap19 (A-kinase anchoring protein 19)
- Smo (smoothened, frizzled class receptor)
- Ryr2 (ryanodine receptor 2)
- Gsk3a
- Kcnq1 (potassium voltage-gated channel subfamily Q member 1)
- Akap5 (A-kinase anchoring protein 5)
- Arfgef2 (ARF guanine nucleotide exchange factor 2)
- Pkia
- Spatc1l (spermatogenesis and centriole associated 1-like)
- Prkar2b
- Arfgef1 (ARF guanine nucleotide exchange factor 1)
- Prkar1a
- Rab13 (RAB13, member RAS oncogene family)
- Prkar1b
- Csk
- Akap9 (A-kinase anchoring protein 9)

GO term: protein kinase A binding
Binding to a protein kinase A.
Identifier: GO:0051018
Synonyms: PKA binding
Parent terms: is a protein binding
Child terms with annotated genes: protein kinase A catalytic subunit binding (15); protein kinase A regulatory subunit binding (21)
